Disease: Psammomatous Meningioma
Species: Homo sapiens
Database: DisGeNET, curated associations
UMLS: C0334607
Class: Neoplastic Process

Associated genes (12):
- NF2 (NF2, moesin-ezrin-radixin like (MERLIN) tumor suppressor): score 0.31; CTD; 1 papers
- AKT1 (AKT serine/threonine kinase 1): score 0.30; CTD; 1 papers
- ALAD (aminolevulinate dehydratase): score 0.30; CTD; 1 papers
- CST3 (cystatin C): score 0.30; CTD; 1 papers
- CSTB (cystatin B): score 0.30; CTD; 1 papers
- CTSL (cathepsin L): score 0.30; CTD; 1 papers
- HES1 (hes family bHLH transcription factor 1): score 0.30; CTD; 1 papers
- PGR (progesterone receptor): score 0.30; CTD; 3 papers
- PTEN (phosphatase and tensin homolog): score 0.30; CTD; 1 papers
- SMO (smoothened, frizzled class receptor): score 0.30; CTD; 1 papers
- MLLT10 (MLLT10 histone lysine methyltransferase DOT1L cofactor): score 0.30; CTD; 1 papers
- BAP1 (BRCA1 associated deubiquitinase 1): score 0.30; CTD; 1 papers
